Organism: Homo sapiens
Source: Enrichr library Virus-Host PPI P-HIPSTer 2020
Set type: human proteins that interact, or are predicted to interact, with a virus or viral protein
Resource: http://phipster.org/

Genes (23):
STAT3 ELAVL1 GRB2 VCP APP MDM2 TERF2 ATM SRC TERF1 SUMO1 NPM1 VCAM1 ESR1 UBC TAP2 STAT1 FN1 TK1 CTNNB1 SQSTM1 TARS1 CD8A

Gene list: Human papillomavirus type 16 E1 (gene: E1)
